Disease: Thyroiditis, Autoimmune
Species: Homo sapiens
Database: Comparative Toxicogenomics Database
Identifier: MESH:D013967

Marker or mechanism genes (4):
- FCRL3 (Fc receptor like 3): PMID 17952073
- TSHR (thyroid stimulating hormone receptor): PMID 17952073
- ZFAT (zinc finger and AT-hook domain containing): OMIM 608175
- TG (thyroglobulin): PMID 29385629
